Organism: Homo sapiens
Source: MSigDB 2026.2.Hs, GO biological process

Members (34):
ACOD1, AIM2, BST2, CALM1, CAMK2A, CAPN2, CDC34, HCN1, HTRA2, IFI16, IFITM1, IFITM2, IFITM3, IFNAR1, IFNAR2, IFNB1, IKBKE, IRF1, IRGM, MAVS, MNDA, NDUFA13, OAS1, PLSCR1, PNPT1,
PYDC5, PYHIN1, SHFL, STAT1, TRAF3IP3, TRIM6, UBE2G2, UBE2K, XAF1

Gene set: GOBP_RESPONSE_TO_INTERFERON_BETA
response to interferon-beta
Exact source: GO:0035456
